Set: p38 MAPK Signaling Pathway(Homo sapiens)
Species: Homo sapiens
Database: Harmonizome dataset WikiPathways Pathways 2014
Link: http://www.wikipathways.org/instance/WP400_r72084
Set type: pathway

Genes (34):
MAP2K6 TRADD HRAS HMGN1 MEF2D TGFBR1 MKNK1 STAT1 CREB1 ELK1 RAC1 MAP3K1 MAP2K4 CDC42 GRB2 MAPK14 PLA2G4A TRAF2 MYC ATF2 RIPK1 MAX RPS6KA5 MAP3K5 TGFB2
DDIT3 HSPB1 RASGRF1 MAPKAPK2 MAP3K9 DAXX MAPKAPK5 MAP3K7 SHC1
